Organism: Schizosaccharomyces pombe
Source: Gene Ontology annotations
Aspect: molecular function
Evidence codes: IBA biological aspect of ancestor; IEA electronic annotation

Genes annotated directly (1):
- ale1: enables, IEA; IBA

GO term: 1-acylglycerophosphocholine O-acyltransferase activity
Catalysis of the reaction: 1-acyl-sn-glycero-3-phosphocholine + acyl-CoA = phosphatidylcholine + CoA.
Identifier: GO:0047184
Parent terms: is a acyltransferase activity, transferring groups other than amino-acyl groups
